Curated Gene Ontology annotations of one organism
Evidence codes: IDA direct assay; ISS sequence or structural similarity

extracellular region (cellular component, GO:0005576)
- P84214 (Bombesin): located in, IDA PMID:4537042

regulation of insulin secretion (biological process, GO:0050796)
- P84214: involved in, ISS

Organism: Bombina bombina
